negative regulation of collagen fibril organization
Gallus gallus, Gene Ontology annotations

Any process that stops, prevents or reduces the frequency, rate or extent of collagen fibril organization.

Identifier: GO:1904027
Synonyms: down regulation of collagen fibril organisation; down regulation of collagen fibril organization; down regulation of fibrillar collagen organization; down-regulation of collagen fibril organisation; down-regulation of collagen fibril organization; down-regulation of fibrillar collagen organization
Parent terms: is a negative regulation of extracellular matrix organization; is a regulation of collagen fibril organization
Regulates: negatively regulates collagen fibril organization
Aspect: biological process
Evidence codes: IDA direct assay; IEA electronic annotation

Genes annotated directly (4):
- CHADL (chondroadherin-like): involved in, IEA
- CRTAP (cartilage associated protein): involved in, IDA PMID:19419969
- P3H1 (prolyl 3-hydroxylase 1): involved in, IDA PMID:19419969
- PPIB (peptidylprolyl isomerase B (cyclophilin B)): involved in, IDA PMID:19419969
